# Cerebral Ischemia

Organism: Homo sapiens
Source: miEAA, HMDD precursor

microRNAs (14):
- hsa-mir-497
- hsa-let-7c
- hsa-mir-124-2
- hsa-mir-135b
- hsa-mir-376b
- hsa-mir-145
- hsa-let-7f-5p
- hsa-mir-134
- hsa-mir-182
- hsa-mir-210
- hsa-mir-320a
- hsa-mir-146a
- hsa-mir-124-1
- hsa-mir-224
